epidermal stem cell homeostasis
Mus musculus, Gene Ontology annotations

Any biological process involved in the maintenance of the steady-state number of epidermal stem cells within a population of cells.

Identifier: GO:0036334
Parent terms: is a homeostasis of number of cells
Aspect: biological process
Evidence codes: IMP mutant phenotype

Genes annotated directly (2):
- Ift88 (intraflagellar transport 88): acts upstream of or within, IMP (occurs in skin) PMID:21429982
- Kif3a (kinesin family member 3A): acts upstream of or within, IMP (occurs in skin) PMID:21429982
